egg coat formation
Canis lupus familiaris, Gene Ontology annotations

Construction of an egg coat, a specialized extracellular matrix that surrounds the ovum of animals. The egg coat provides structural support and can play an essential role in oogenesis, fertilization and early development.

Identifier: GO:0035803
Parent terms: is a cellular process involved in reproduction in multicellular organism; part of oogenesis
Aspect: biological process
Evidence codes: IBA biological aspect of ancestor; IEA electronic annotation; ISS sequence or structural similarity

Genes annotated directly (1):
- ZP3 (zona pellucida glycoprotein 3): involved in, IBA; IEA; ISS
